GOBP_REGULATION_OF_OPSONIZATION
Homo sapiens, MSigDB 2026.2.Hs, GO biological process

regulation of opsonization

Exact source: GO:1903027

Members (18):
COLEC10, CFB, MYO18A, C4B, FCN2, CFP, C3, COLEC11, MBL2, MASP2, PLA2G5, C2, FCN3, C4A, C4BPB, MASP1, C4BPA, FCN1
